Disease: orofaciodigital syndrome
Species: Xenopus tropicalis
Database: Alliance of Genome Resources disease annotations
Description: A syndrome that is characterized by malformations of the face, oral cavity, and digits.
Identifier: DOID:4501
Synonyms: dysplasia linguofacialis; Gorlin Psaume syndrome; oral-facial-digital syndrome; orodigitofacial dysostosis; orodigitofacial syndrome; oro-facio-digital syndrome
Parent terms: is a dysostosis; is a syndrome; is a Sex Chromosome Disorders; is a Multiple Abnormalities; is a Craniofacial Abnormalities
Child terms with annotated genes: orofaciodigital syndrome I (1); orofaciodigital syndrome IV (1); orofaciodigital syndrome V (1); orofaciodigital syndrome IX (1); orofaciodigital syndrome XIV (1); orofaciodigital syndrome II (1); orofaciodigital syndrome XIX (1); orofaciodigital syndrome XVIII (1); orofaciodigital syndrome XX (1); orofaciodigital syndrome XVI (1); orofaciodigital syndrome XVII (1)
Evidence codes: IEA electronic annotation

Associated genes (3):
- KIAA0753 (KIAA0753): implicated via orthology, IEA based on KIAA0753 (Hsa)
- zrsr2 (zinc finger (CCCH type), RNA binding motif and serine/arginine rich 2): implicated via orthology, IEA based on ZRSR2 (Hsa)
- tmem231 (transmembrane protein 231): implicated via orthology, IEA based on tmem-231 (Cel)

Further genes annotated to more specific terms (11):
ddx59, intu, ofd1, scnm1, c2cd3, ift57, tbc1d32, rab34, tmem107, tctn3, nek1
